Organism: Drosophila melanogaster
Source: Alliance of Genome Resources curated wild-type expression

Genes expressed here (1):
- CCAP (Crustacean cardioactive peptide): (third instar larval stage, in situ reporter) PMID:23914156; (P-stage, in situ reporter) PMID:23914156

Structure: larval A5-A7 CCAP neuron
Larval neuron that expresses CCAP (Crustacean cardioactive peptide) (FBgn0039007) and whose soma is located laterally in one of abdominal neuromeres A5 to A7, between the height of the VL and DL fascicles (Santos et al., 2007; Veverytsa and Allan, 2012). The primary neurite extends to the midline and arborizes dorsally between the DM and VM fascicles, up to the segment borders. It then projects ventrolaterally in the contralateral neuropil and branches in a T-shape at the VL fascicle: a long posterior branch follows the VL fascicle until its posterior end and then bend medially; a shorter anterior branch follows the VL fascicle until its anterior end at the border between the subesophageal ganglion and brain, and then bends medially forming small arborizations. There is one of these cells per A5-A7 hemineuromere (Veverytsa and Allan, 2012).
Identifier: FBbt:00111333
Synonyms: IN a5-a7; larval CCAP A5-A7 abdominal neuron
Parent terms: is a larval abdominal CCAP neuron
